# C8orf82

Organism: Homo sapiens
Source: miEAA, miRTarBase mature

microRNAs (20):
hsa-miR-4497, hsa-miR-500a-5p, hsa-miR-6847-5p, hsa-miR-4669, hsa-miR-6785-5p, hsa-miR-4728-5p, hsa-miR-501-5p, hsa-miR-6079, hsa-miR-5004-5p, hsa-miR-6828-5p, hsa-miR-939-5p, hsa-miR-6883-5p, hsa-miR-1343-5p, hsa-miR-4781-5p, hsa-miR-2681-5p, hsa-miR-6781-5p, hsa-miR-149-3p, hsa-miR-6747-5p, hsa-miR-671-5p, hsa-miR-6090
